Gene set: PE(14:0/20:0)
Species: Homo sapiens
Database: Harmonizome dataset HMDB Metabolites of Enzymes
Link: http://www.hmdb.ca/metabolites/HMDB08833
Set type: metabolite
Association: protein-metabolite associations by manual literature curation
Measurement: association by literature curation

Genes (42):
- ABHD4 (abhydrolase domain containing 4, N-acyl phospholipase B)
- ATP10A (ATPase phospholipid transporting 10A (putative))
- ATP10B (ATPase phospholipid transporting 10B (putative))
- ATP10D (ATPase phospholipid transporting 10D (putative))
- ATP11A (ATPase phospholipid transporting 11A)
- ATP11B (ATPase phospholipid transporting 11B (putative))
- ATP11C (ATPase phospholipid transporting 11C (ATP11C blood group))
- ATP8A1 (ATPase phospholipid transporting 8A1)
- ATP8A2 (ATPase phospholipid transporting 8A2)
- ATP8B1 (ATPase phospholipid transporting 8B1)
- ATP8B2 (ATPase phospholipid transporting 8B2)
- ATP8B3 (ATPase phospholipid transporting 8B3)
- ATP8B4 (ATPase phospholipid transporting 8B4 (putative))
- ATP9A (ATPase phospholipid transporting 9A)
- CEPT1 (choline/ethanolamine phosphotransferase 1)
- NAPEPLD (N-acyl phosphatidylethanolamine phospholipase D)
- PEBP1 (phosphatidylethanolamine binding protein 1)
- PEBP4 (phosphatidylethanolamine binding protein 4)
- PEMT (phosphatidylethanolamine N-methyltransferase)
- PISD (phosphatidylserine decarboxylase)
- PLA2G10 (phospholipase A2 group X)
- PLA2G12B (phospholipase A2 group XIIB)
- PLA2G1B (phospholipase A2 group IB)
- PLA2G2D (phospholipase A2 group IID)
- PLA2G2E (phospholipase A2 group IIE)
- PLA2G2F (phospholipase A2 group IIF)
- PLA2G3 (phospholipase A2 group III)
- PLA2G4A (phospholipase A2 group IVA)
- PLA2G4B (phospholipase A2 group IVB)
- PLA2G5 (phospholipase A2 group V)
- PLA2G6 (phospholipase A2 group VI)
- PLD1 (phospholipase D1)
- PLD2 (phospholipase D2)
- PLD3 (phospholipase D family member 3)
- PLD4 (phospholipase D family member 4)
- PLSCR1 (phospholipid scramblase 1)
- PLSCR2 (phospholipid scramblase 2)
- PLSCR3 (phospholipid scramblase 3)
- PLSCR4 (phospholipid scramblase 4)
- PLSCR5 (phospholipid scramblase family member 5)
- PLTP (phospholipid transfer protein)
- SELENOI (selenoprotein I)
